Gene set: PMC9301135-DataSheet1.xlsx-up Matrisome Genes TF pert-Unnamed 1
Species: Homo sapiens
Database: Enrichr library Rummagene signatures
Study: PMC9301135
Set type: gene sets mined from supplementary tables of open-access papers
Resource: https://rummagene.com/

Labelled up (26):
- ADIPOQ (adiponectin, C1Q and collagen domain containing)
- AREG (amphiregulin)
- C1QTNF2 (C1q and TNF related 2)
- C1QTNF6 (C1q and TNF related 6)
- CCL11 (C-C motif chemokine ligand 11)
- CCL13 (C-C motif chemokine ligand 13)
- CCL8 (C-C motif chemokine ligand 8)
- CLEC1B (C-type lectin domain family 1 member B)
- DMBT1 (deleted in malignant brain tumors 1)
- EMILIN2 (elastin microfibril interfacer 2)
- IFNG (interferon gamma)
- IGFALS (insulin like growth factor binding protein acid labile subunit)
- IGFBP5 (insulin like growth factor binding protein 5)
- IL1A (interleukin 1 alpha)
- LEFTY2 (left-right determination factor 2)
- LGALS3 (galectin 3)
- LTBP2 (latent transforming growth factor beta binding protein 2)
- POSTN (periostin)
- PRG3 (proteoglycan 3, pro eosinophil major basic protein 2)
- SERPINA7 (serpin family A member 7)
- SFRP4 (secreted frizzled related protein 4)
- SRPX2 (sushi repeat containing protein X-linked 2)
- TINAG (tubulointerstitial nephritis antigen)
- TNR (tenascin R)
- XCL1 (X-C motif chemokine ligand 1)
- XCL2 (X-C motif chemokine ligand 2)
